Organism: Homo sapiens
Source: miEAA, NPInter mature

microRNAs (48):
- hsa-miR-106a-3p
- hsa-miR-106b-3p
- hsa-miR-10a-3p
- hsa-miR-10b-3p
- hsa-miR-1197
- hsa-miR-1249-3p
- hsa-miR-125a-3p
- hsa-miR-125b-5p
- hsa-miR-127-5p
- hsa-miR-129-2-3p
- hsa-miR-129-5p
- hsa-miR-1306-3p
- hsa-miR-140-3p
- hsa-miR-185-3p
- hsa-miR-20b-3p
- hsa-miR-212-5p
- hsa-miR-25-3p
- hsa-miR-296-3p
- hsa-miR-29a-5p
- hsa-miR-29b-2-5p
- hsa-miR-3191-5p
- hsa-miR-326
- hsa-miR-328-3p
- hsa-miR-330-3p
- hsa-miR-331-3p
- hsa-miR-339-5p
- hsa-miR-363-5p
- hsa-miR-367-3p
- hsa-miR-376c-3p
- hsa-miR-4306
- hsa-miR-4319
- hsa-miR-4479
- hsa-miR-4644
- hsa-miR-4700-3p
- hsa-miR-4789-3p
- hsa-miR-485-3p
- hsa-miR-519d-3p
- hsa-miR-526b-3p
- hsa-miR-539-3p
- hsa-miR-542-3p
- hsa-miR-5589-5p
- hsa-miR-615-3p
- hsa-miR-652-3p
- hsa-miR-670-5p
- hsa-miR-744-3p
- hsa-miR-92a-1-5p
- hsa-miR-92b-3p
- hsa-miR-93-3p

microRNA set: RPPH1
